Organism: Homo sapiens
Source: Enrichr library Jensen COMPARTMENTS
Set type: proteins located in a subcellular compartment
Resource: http://compartments.jensenlab.org/

Genes (44):
ACR ACRV1 AGBL2 ATP2B4 C3 C4B CAMP CD55 CD59 CD9 CDIPT CISH DCTN1 DPY19L2 FER HOOK1 IFT88 ITGA6 IZUMO1 KLHL41 NMUR2 ODF2 P4HTM PFN3 PFN4
PGRMC1 PLCZ1 PSMD4 PSMD8 PTMA SFTA3 SPACA1 SPACA4 SPAM1 STC1 TMEM190 TMEM225 TRIP11 VTN ZNF77 ZP2 ZP3 ZP4 ZPBP

Gene list: Inner acrosomal membrane
